Organism: Homo sapiens
Source: Harmonizome dataset GO Biological Process Annotations 2025
Set type: biological process
Association: gene-biological process associations from curated gene annotations
Measurement: association by literature curation

Genes (21):
CA4 CFTR CYB5R1 CYB5R2 CYB5R4 CYB5R5 RHAG SLC26A5 SLC26A6 SLC26A7 SLC39A8 SLC4A1 SLC4A10 SLC4A11 SLC4A2 SLC4A3 SLC4A4 SLC4A5 SLC4A7 SLC4A8 SLC4A9

Gene set: bicarbonate transport
The directed movement of bicarbonate into, out of or within a cell, or between cells, by means of some agent such as a transporter or pore. (Gene Ontology, GO_0015701)
Link: http://amigo.geneontology.org/amigo/term/GO:0015701
